Organism: Homo sapiens
Source: GenCC gene-disease validity submissions

Genes (1):
- B4GALT7 (beta-1,4-galactosyltransferase 7): moderate (autosomal recessive, Ambry Genetics); definitive (autosomal recessive, ClinGen) PMID:10506123 PMID:23956117; strong (autosomal recessive, Genomics England PanelApp); strong (autosomal recessive, Labcorp Genetics (formerly Invitae)) PMID:15211654 PMID:20691685; 2 more

Disease: Ehlers-Danlos syndrome, spondylodysplastic type, 1
Identifier: MONDO:0020682
